anterograde axonal transport of mitochondrion
Drosophila melanogaster, Gene Ontology annotations

The directed movement of mitochondria along microtubules in axons away from the cell body and towards the presynapse.

Identifier: GO:0098957
Synonyms: anterograde axon transport of mitochondria
Parent terms: is a anterograde axonal transport; is a axonal transport of mitochondrion
Aspect: biological process
Evidence codes: IBA biological aspect of ancestor; IEA electronic annotation; IMP mutant phenotype

Genes annotated directly (2):
- Khc (Kinesin heavy chain): involved in, IMP PMID:16467387; IBA; IEA
- Miro (Mitochondrial Rho): involved in, IMP PMID:16055062
